Organism: Homo sapiens
Source: ChIP-Atlas target genes
Method: ChIP-seq peaks within 1 kb of the transcription start site, averaged over public experiments; at most 1,000 genes are listed

Genes ranked by mean peak score (487):
WDR74, PER3, POU3F3, CASC3, STAT6, POLDIP3, ZC3H10, FAM86B1, CYP4F11, NPAS4, OR51H1, H4C11, C12orf57, UBAP2, MIER1, B3GALT4, DNAJB14, IKBIP, APAF1, ZC3H14, H4C16, H4C8, GSTA4, WASF2, H2BC5,
SUMF2, SIRT4, H4C6, DVL2, EEF1A1, RAD23A, PEX39, CHMP2A, VEZF1, SCAMP3, PPIA, C18orf32, DNAJB4, H2AC11, MSH4, SCRIB, H4C5, HTR5A, H1-2, H4C12, ZNF233, PDE4A, ZNF829, ZNF568, IQSEC3,
TEX19, H2BC4, H2AC6, POLR2J3, SNAPC5, SPDYE14, SPDYE10, GPR137, H2BC8, CUL7, PYGO2, NAT10, LOC101928120, DNAJC9, KRABD2, ZNF527, RALGDS, JUNB, TPM1, H3C15, H3C14, H2AC19, H2AC18, ARFGEF2, SACK1E,
ZNF773, NXF1, ELOVL2, H2BC11, EIF4A1, DNAJC25-GNG10, DNAJC25, H2BC12, H2AC12, NRAS, H1-4, H1-3, CD320, CCDC97, CCSER2, POU2F3, SOX8, LMF1, CALM1, H4C4, TAF1D, BKGD, ZNF34, ZKSCAN2, TP53I3,
PARP2, FAM53C, CDC25C, ABCB6, H2AC16, SEC31A, PSMG1, DMXL2, ZNF529, ZNF571, ZNF540, CD68, AKAP8, H2AC8, SETD5, POMZP3, NTNG2, CRTC2, SYCE2, NUF2, ZNF383, MPV17, DLGAP3, EXOSC6, H3C11,
CCDC34, TULP3, DYRK1B, MTF2, IMPDH2, SLC35A2, MKNK2, FIS1, TMEM230, H2BC21, H2AC21, H2AC20, PDF, ZBTB4, TXLNB, POLR2A, SRSF3, KDM4A, TOB2, TAF8, SYNRG, SCFD1, WDR4, ARID5B, ACTN2,
ZNF71, FBXW9, POLG2, C5orf24, ADK, GTF2A1, AGO3, ABCA7, NRSN2, MTHFD2, AMDHD2, NDST2, MAZ, H4C15, H4C14, H1-5, VANGL1, ZNF790, ZNF565, ZNF146, FOXK1, THOC6, HCFC1R1, GBA1, HNRNPA3,
SECISBP2, ACTN4, TSHZ2, NUDCD1, COX20, ZNF253, ZNF549, CIRBP, CDCA7, ZFP30, SPRING1, RNFT2, IMPA2, UBE3C, AFF1, H4C3, CXorf38, CHRFAM7A, AMIGO3, RND1, OBSL1, INHA, MTRNR2L2, ZNF653, ZNF418,
TSPAN31, H3C2, ZNF345, TUBB, PPP6R3, TTI2, PFKFB3, ANO10, ABHD5, RPL36A-HNRNPH2, RPL36A, BTK, MYLIP, HES6, POR, ERCC6L2, POFUT4, CIC, ZNF260, CATSPERG, INTS15, KLF7, ZNF382, KIF27, ASNS,
GPHRA, H3C13, H2BC18, EIF4A2, BMAL1, AMOTL2, ZBTB9, GFRA1, ERI1, RNF225, RASD2, H2AX, MAK16, LRFN3, FAM168B, COQ8B, ZNF420, XKR7, TTC16, SMIM8, PTRH1, NUP62, IL4I1, H4C9, GCN1,
E4F1, ATF5, USP17L5, USP17L30, USP17L29, USP17L28, USP17L27, USP17L26, USP17L25, USP17L24, LENG9, NPM1, SHBG, SAT2, POLR2C, GPR85, TTC17, LYPD5, H4C13, EIF2D, CCDC138, SLC16A10, PPFIA4, H3C6, CHST8,
RPL5, CDKN3, CCN1, UBQLN1, PAXBP1, ZNF793, USP42, THBS1, ADARB1, LRCH4, FBXO24, MAT2B, GLCCI1, ECI1, CSE1L, USE1, SMAP2, BCL9, TMEM179B, ID4, FSCN1, TBK1, SRCAP, LOC730183, GLUL,
FOXS1, VPS16, RBMX, PCED1A, MYL6, H2BC15, H2AC15, SESN1, PPP1R3C, PAPOLA, CEP57L1, ZNF573, IFNAR1, ECE1, DENND6A, ARL6IP1, AP2A2, ZBTB37, SPSB1, PTPRU, ABCD4, JCAD, BCLAF1, ATXN7L2, ZNF292,
VARS2, DNAH10, RNF220, GBX1, ZNF302, PHF20, TTLL3, PRDX1, NTSR2, KLHL12, GTF2IRD2B, RSPH10B2, RSPH10B, ZNF76, YPEL4, SUMF1, SPAG9, SEC24B, JPT1, CDC14A, WDR90, NECTIN2, LRRC37A3, JUP, ELAC1,
ADHFE1, ZNF43, MCOLN1, LRP2BP, EPN1, CHMP4A, ANKRD37, ABCA3, SCN1B, TCFL5, RBBP5, POLR3D, PIP5KL1, DHRS13, SRSF7, HMGA1, ZNF566, RPL6, DAPK3, CPLX2, H4C2, CEBPA, CCDC39, TRAF4, DYNLT2,
RPS24, RGMB, HBQ1, ERMARD, COL6A1, CHAMP1, GTPBP8, EIF4EBP3, ASGR2, PSTK, NOD2, CDK5R1, LOC100287896, LIPT2, DOCK8, TRMO, PRMT1, MRM1, TPD52L1, MRTO4, MC5R, EMC1, ZNF850, SELL, RMI1,
ING5, HNRNPK, HMGA2, TNFRSF6B, NUCKS1, MCM7, AP4M1, VARS1, KMT2B, SLC6A6, NFYC, CSKMT, C6orf47, C11orf98, TPM4, SEPSECS, IDS, CREG1, CADM4, RFC4, HEXIM2, CDKN2C, STX16, SNX18, LUC7L2,
FMC1-LUC7L2, FMC1, EIF1, SRSF6, FAM131A, BIRC6, ACHE, ZNF24, RAB7B, PLK5, MATR3, OIP5, NUSAP1, MYADM, KDM2A, EPC1, CTNNB1, MRPL44, WIZ, UBE2QL1, ACADVL, ADGRG1, SMN2, SMN1, FBXL5,
RAB5C, CCNC, PTPN4, MTG1, CYTH2, TRIM44, CD300A, PIGW, MYO19, PHF1, DCP1A, TSFM, SLC35E2B, SAMD4B, KMT5C, SLC4A8, MZF1, CLASRP, XRRA1, TPGS2, SPCS2, PCBD2, ADAMTS10, NOP14, GRK4,
CASP7, PLPPR2, GABARAP, ARFGAP2, PDE7A, HM13, VTI1B, NUDT15, RASGRF2, TIMCC, JMJD8, CAP1

Factor: ZNF416 (zinc finger protein 416)
